GO term: negative regulation of hepatic stellate cell activation
Species: Homo sapiens
Database: Gene Ontology annotations
Description: Any process that stops, prevents or reduces the frequency, rate or extent of hepatic stellate cell activation.
Identifier: GO:2000490
Parent terms: is a negative regulation of cell activation; is a regulation of hepatic stellate cell activation
Regulates: negatively regulates hepatic stellate cell activation
Aspect: biological process
Evidence codes: IEA electronic annotation

Genes annotated directly (2):
- CYGB (cytoglobin): involved in, IEA
- GCLC (glutamate-cysteine ligase catalytic subunit): involved in, IEA
